# DLGAP1-AS1

Organism: Homo sapiens
Source: Enrichr library lncHUB lncRNA Co-Expression
Set type: genes whose expression correlates most with the named gene across public RNA-seq samples
Resource: https://amp.pharm.mssm.edu/lnchub/

Genes (100):
PPP1R35 PEX39 CCDC142 BCL7C UQCC5 NDUFA2 PFDN6 NDUFB1 INO80B-WBP1 LRMDA HSCB DPM3 NMRAL1 CCDC12 ATRAID ZNF593 RPP21 MRPL24 NDUFS8 SNX22 METTL26 ROMO1 ZMAT5 INO80B NDUFV2
NSMCE1 CCDC24 ZNF691 C19orf53 SELENOH TMEM256 MRPL57 ZNHIT1 HDDC3 LSMEM2 TPRA1 TGIF1 MYG1 LAMTOR2 EIF4EBP3 EDF1 FMC1 TRPT1 COQ4 SERF2 MRPL53 DALRD3 FKBP2 DNAJC30 B9D1
CHMP2A ABHD14A DNAJC4 MRPL40 DUSP23 PAM16 RNF181 NDUFAF3 BLOC1S1 ABHD14B FAM174C KLHDC9 CUTA MRPL41 OCEL1 OXLD1 CDPF1 CHCHD5 TMEM234 MRPL23 SIL1 TMEM219 PHPT1 HSBP1L1 NDUFAF8
ZNF524 IFT43 WBP1 SWI5 ECI1 TMEM223 MTX1 COX14 MPG POP5 MRPS21 MED11 SMIM26 SCAND1 METTL23 MYL12B LAMTOR4 TMEM258 KRTCAP2 NDUFA3 NUDT14 TEX264 ZNHIT2 MRPL55 EXOSC1
